PMC10323888-MOL2-17-1356-s001.pdf-3-ZNF669 ZNF669
Homo sapiens, Enrichr library Rummagene transcription factors

Study: PMC10323888
Set type: gene sets mined from supplementary tables of open-access papers
Resource: https://rummagene.com/

Genes (29):
WDFY1, AGO2, TMEM158, ANTXR1, COL6A3, SPOCD1, COL7A1, COL5A1, KIAA1217, PIGX, ANGPT2, NUCKS1, MAGT1, NOX4, ZSWIM4, CROCC, MFSD11, SERPINH1, SHROOM4, SLC38A7, MMP11, ZNF419, HTRA1, THBS2, PPEF1,
P3H3, ZNF773, P3H1, TDRD1
